lithocholic acid binding
Rattus norvegicus, Gene Ontology annotations

Binding to lithocholic acid.

Identifier: GO:1902121
Synonyms: LCA binding
Parent terms: is a steroid binding; is a bile acid binding
Aspect: molecular function
Evidence codes: IEA electronic annotation; ISO sequence orthology

Genes annotated directly (3):
- Vdr (vitamin D receptor): enables, ISO
- Akr1c2 (aldo-keto reductase family 1, member C2): enables, ISO
- Tulp3 (TUB like protein 3): enables, IEA; ISO
